# CPA4

Organism: Homo sapiens
Source: Harmonizome dataset Pathway Commons Protein-Protein Interactions
Set type: interacting protein
Association: protein-protein associations from low-throughput or high-throughput protein-protein interaction data
Measurement: association by data aggregation

carboxypeptidase A4. This gene is a member of the carboxypeptidase A/B subfamily, and it is located in a cluster with three other family members on chromosome 7. Carboxypeptidases are zinc-containing exopeptidases that catalyze the release of carboxy-terminal amino acids, and are synthesized as zymogens that are activated by proteolytic cleavage. This gene could be involved in the histone hyperacetylation pathway. It is imprinted and may be a strong candidate gene for prostate cancer aggressiveness. [provided by RefSeq, Jul 2008] (NCBI Entrez Gene Database, 51200)

Genes (2):
LXN UBC

Link: http://www.ncbi.nlm.nih.gov/gene/51200
